Organism: Xenopus tropicalis
Source: Alliance of Genome Resources disease annotations
Evidence codes: IEA electronic annotation

Associated genes (1):
- erbb2 (erb-b2 receptor tyrosine kinase 2): implicated via orthology, IEA based on ERBB2 (Hsa)

Disease: adenosquamous lung carcinoma
An adenosquamous carcinoma located in lung that derives from lung tissue composed of at least 10% by volume each of squamous cell carcinoma (SqCC) and adenocarcinoma (AdC) cells.
Identifier: DOID:4829
Parent terms: is a lung cancer; is a adenosquamous carcinoma
